Organism: Rattus norvegicus
Source: miEAA, KEGG mature

microRNAs (13):
- rno-miR-21-5p
- rno-miR-384-5p
- rno-miR-672-5p
- rno-let-7i-5p
- rno-miR-19b-3p
- rno-miR-290
- rno-miR-124-3p
- rno-miR-499-5p
- rno-miR-30c-1-3p
- rno-let-7a-5p
- rno-miR-151-5p
- rno-miR-221-5p
- rno-miR-542-3p

microRNA set: Natural killer cell mediated cytotoxicity
